muscle cell of mesothoracic lateral transverse muscle 2
Drosophila melanogaster, FlyBase phenotype annotations (phenotypic class, or the anatomical structure affected)

Any muscle cell (FBbt:00005074) that is part of some mesothoracic lateral transverse muscle 2 (FBbt:00058373).

Identifier: FBbt:00000542
Synonyms: muscle cell of mesothoracic pleural external transverse muscle 2; T2 LT2 cell; T2 pet2 cell
Parent terms: is a mesothoracic lateral transverse muscle cell; is a muscle cell of lateral transverse muscle 2; part of mesothoracic lateral transverse muscle 2

Genes whose perturbation gives this phenotype (1):
- Dr (Drop): Dr<Δ68> PMID:9486795
